ion homeostasis
Homo sapiens, Harmonizome dataset GO Biological Process Annotations 2015

Any process involved in the maintenance of an internal steady state of ions within an organism or cell. (Gene Ontology, GO_0050801)

Link: http://amigo.geneontology.org/amigo/term/GO:0050801
Set type: biological process

Genes (524):
GNA13, LTF, ATP6V1E2, ERO1A, KCNA1, SLC26A9, CP, APLP2, CYP4F12, XK, FKBP1B, SLAMF8, CCR4, ATP6V1G1, SLC4A10, SLC30A5, TFRC, PTH, PDGFRA, ATP6V1G2, ATP4A, TRPC4, ATP7A, RYR3, UTS2R,
GPR6, XCL1, ATP6V0A4, ITPR3, DRD1, P2RY1, SLC7A8, KNG1, APOE, ATP2B4, FKBP1A, ADCYAP1, CHERP, WFS1, ATP1B2, SLC11A1, CPS1, CKB, NPTN, PPT1, SLC4A9, ABCG2, CHRNA9, TRPV4, CALB2,
GRINA, KCNH2, PKHD1, RNLS, KDR, GTF2I, ANGPTL3, DGAT1, PDK4, BDKRB2, CCL1, HTR2B, SLC12A5, PLCE1, HFE, TPCN2, OXT, FTHL17, SLC8A3, TRPV5, SLC26A6, UTS2, GJA1, C3AR1, PKD2,
AGTR2, FABP3, SCN7A, CCL3, CCL28, SLC39A4, PLCG2, CCKBR, CXCR4, CD55, SFXN2, ARF1, CCKAR, F2R, ATP6V1A, ABCA1, GLP1R, CUL5, GALR1, CD52, DRD3, CALB1, BDH2, RAB39A, PTGER3,
SCO1, SFXN1, TPT1, CCR1, S1PR1, ELANE, TRDN, ATP6V0E2, ANK1, HRH4, ABCC2, NUBP1, RAP1GDS1, SLC25A28, TMPRSS6, MT4, GDF2, ABCB7, SLC9A4, SYPL2, INPP4B, CNGB1, GNB1, RAB20, DDIT3,
ABCB6, SMDT1, MICU1, CACNA1A, CFTR, CCR7, CRHR1, TRPC6, EPB42, PRKAA2, HTR2C, SLC4A8, AVP, SLC4A4, CCR8, CCR5, CASR, SLC4A7, ATP6V1D, SLC24A2, CD24, SOD2, STEAP4, STIM2, ATP1B1,
FGFR4, MT2A, CACNA1F, CLIC4, STOML2, CALCA, P2RY4, ABL1, PLA2G6, P2RY2, CLDN16, SLC46A1, SLC9A5, IMMT, HMOX2, ATP7B, PRKN, SAA1, TNFSF11, KCNK3, PICALM, SFRP4, CALR, STC2, KLHL3,
NEO1, CD38, MYC, FTMT, PML, SLC22A17, CXCL12, MC3R, ATP1A3, S1PR4, CLN5, INS, GPER1, TRPM7, GNA15, S100A14, SFXN4, PRKCB, PSEN2, PVALB, ANXA7, MTSS1, SV2A, SLC4A11, HRH3,
ATP1A2, OTC, TMBIM6, ATP1A1, ATP6V0B, FTL, APOA1, CCDC47, C7, DGAT2, SCNN1G, SOD1, GCM2, SLC30A1, MCOLN1, SLC26A3, PIK3CG, ATP13A4, TMTC2, EDNRB, SLC40A1, TGFB1, AGTR1, ATP6V1C1, BAX,
FAM20A, COMMD1, CACNB4, ATP1A4, LIPG, SLC4A1, LPAR1, HEPH, NMUR2, ATP6V0A2, MCUB, FXYD1, CCL21, LPAR3, ABCG1, CLN3, TRIM24, PDK2, NDFIP1, FECH, NPY2R, SLC30A4, CCR2, SLC30A8, KEL,
RHCG, NOL3, SLC24A4, C1QTNF1, CUTC, SNCA, ERFE, JPH2, CALCB, PROK2, TMPRSS3, OXTR, CCL13, SLC9A9, CD40, LPAR2, SLC11A2, CCR10, CIB2, STEAP3, DLG4, SLC9A7, SLC25A27, HAMP, NMB,
SCO2, AVPR1A, ATP6V1C2, GRM1, BDKRB1, MT3, RAB38, PTK2B, SLC34A2, F2RL1, AVPR1B, JPH1, CCL5, CA2, MAFG, GOT1, HTR2A, CYBRD1, C5AR1, PTPRC, SLC34A3, ANK3, TTPA, DMPK, EDN1,
DRD2, TBXA2R, DISC1, IREB2, FBXL5, MCHR1, UPK3A, CSRP3, CCL14, CCR9, BCAP31, KL, LCN2, ATP6V0D1, SFXN5, FGF23, PRKCE, PSEN1, TAC1, RMDN3, RGN, GRIN1, AGT, SLC4A3, HIF1A,
MCU, PRKCA, CA12, TRPC7, PRKAA1, CCR3, ATP6V1E1, KCNMA1, ADM, ESR1, SLC9A8, JAK2, GALR2, NEDD4L, GNAT2, CLCN3, HCRT, HMOX1, RHAG, BCL2, PIK3CB, PRKACA, VAPB, RXFP3, EGFR,
AQP11, SLC26A4, CETP, EDN2, HNF4A, CAV3, PTH1R, KCNJ2, IL2, EPAS1, MCUR1, ATP6V1F, LRP6, TRPM1, MELTF, MLXIPL, HEXB, SLC35G1, OPRL1, FXN, GNG3, SLC9A3, AMELX, ATOX1, HERPUD1,
LYST, CCR6, ATP6AP1, RYR2, MTF1, TMEM165, RYR1, SCNN1B, CDH23, SFXN3, SCARA5, IBTK, ATP6V0A1, ENPP1, SLC39A13, VDR, XCR1, CCL15, CCL8, BMP6, PRNP, ATP1B3, CXCR2, PDE6B, ATP6V1G3,
CYP4F2, CCL11, FASLG, NHERF1, RAB7A, DRD5, JPH4, S1PR3, ATP6V0E1, CCL23, NOX1, TCIRG1, CHRNA10, ATP2C1, ALAS2, C5, HPX, SLC39A14, CYP27B1, CNNM2, SLC66A1, TRPC5, SLC9A2, GPAM, MT1X,
SLC8A1, GHRL, P2RX7, ATP2A1, KCNJ10, ATP6V0D2, ATP6V1B1, STEAP1, ATP6V0C, CHRM2, FTH1, EDNRA, PKD1, TGM2, CCL19, SLC4A5, CYSLTR1, CCDC22, APP, SLC8B1, NPFF, CHP1, STEAP2, TRMT10A, CLN6,
GRIK2, CXCL13, TBXAS1, HTT, TFR2, STC1, EDN3, JPH3, LCK, ATP6V1H, POLD1, BAK1, TF, EPHX2, ATP6V1B2, CYP11B2, TNNI3, FGF2, GPR3, XBP1, TFAP2B, HYAL2, CXCR3, KCNA5, GCK,
CCL7, SLC31A1, TMEM64, MICU2, SLC4A2, ATP2B2, SLC39A6, WNK4, CAV1, CAMK2D, SIRT1, ADRA1A, SLC25A37, PDE6A, ABL2, GIPR, PLN, F2, ATP5F1B, TMC8, CRH, FIS1, CYP4A11, HJV, B2M,
ATP2A2, TRPM8, HRC, ITPR1, SCNN1A, FLVCR1, ATP12A, XIAP, CACNA1C, TACR1, SLC9A1, BTBD9, RIC3, ANK2, SLC34A1, SLC9A6, GPR12, TRPC1, TESMIN, SLC31A2, DRD4, CCL2, ACO1, ITGB1
